Organism: Homo sapiens
Source: miEAA, miRTarBase mature

microRNAs (4):
hsa-miR-6793-3p, hsa-miR-335-5p, hsa-miR-4290, hsa-miR-4687-5p

microRNA set: SHISA4
